Organism: Homo sapiens
Source: miEAA, miRTarBase mature

microRNAs (20):
hsa-miR-98-5p hsa-miR-365a-5p hsa-miR-6819-3p hsa-miR-514b-5p hsa-miR-513c-5p hsa-miR-26b-5p hsa-miR-562 hsa-miR-222-3p hsa-miR-8052 hsa-miR-365b-5p hsa-miR-1297 hsa-miR-3199 hsa-miR-25-3p hsa-miR-26a-5p hsa-miR-221-3p hsa-miR-5697 hsa-miR-6836-3p hsa-miR-4465 hsa-miR-3152-5p hsa-miR-6877-3p

microRNA set: TNFSF10
